Organism: Homo sapiens
Source: CellMarker 2.0
Tissue: Kidney
Condition: Recurrent renal cell carcinoma

Marker genes (2):
- C1QB (complement C1q B chain): experiment (PMID 35121646)
- LYZ (lysozyme): experiment (PMID 35121646)

Cell type: Monocyte, Kidney, Recurrent renal cell carcinoma
Cell Ontology: CL:0000576
Papers: Single-cell transcriptomics reveals a low CD27 T cell infiltrating state mediated by fibroblasts in recurrent renal cell carcinoma +. Journal for immunotherapy of cancer 2022 (PMID 35121646)
